Phenotype: normal cell wall galactomannan level
Species: Schizosaccharomyces pombe
Database: PomBase single-locus phenotype annotations
Description: A cell phenotype observed in the vegetative growth phase of the life cycle in which the amount of galactomannan measured in the cell wall is normal (i.e. indistinguishable from wild type).
Identifier: FYPO:0004861
Synonyms: normal cell wall galactomannan level during vegetative growth
Parent terms: is a normal galactomannan level

Genes whose perturbation gives this phenotype (1):
- exg2 (glucan glucosidase exg2): exg2+ (wild_type, Overexpression, Substance quantification) PMID:20852022
